EIPA
Homo sapiens, Probes & Drugs

Targets (21):
- ADRA2A (adrenoceptor alpha 2A): allosteric modulator
- ASIC1 (acid sensing ion channel subunit 1): blocker; biochemical pActivity 5.0
- CHRM1 (cholinergic receptor muscarinic 1): biochemical pActivity 5.1
- CYP1A2 (cytochrome P450 family 1 subfamily A member 2): biochemical pActivity 5.7
- CYP2D6 (cytochrome P450 family 2 subfamily D member 6 (gene/pseudogene)): biochemical pActivity 4.5
- FTL (ferritin light chain): biochemical pActivity 4.45
- GMNN (geminin DNA replication inhibitor): biochemical pActivity 4.85
- KMT2A (lysine methyltransferase 2A): biochemical pActivity 4.8
- MEN1 (menin 1): biochemical pActivity 4.8
- OPRD1 (opioid receptor delta 1): cellular pActivity 5.02
- OPRM1 (opioid receptor mu 1): cellular pActivity 5.02
- PAX8 (paired box 8): cellular pActivity 4.68
- PKD2L1 (polycystin 2 like 1, transient receptor potential cation channel): blocker
- PLAU (plasminogen activator, urokinase): biochemical pActivity 5.22
- PMP22 (peripheral myelin protein 22): biochemical pActivity 4.17
- SLC9A1 (solute carrier family 9 member A1): biochemical pActivity 8.43; cellular pActivity 6.2
- SLC9A2 (solute carrier family 9 member A2): biochemical pActivity 6.3
- SLC9A3 (solute carrier family 9 member A3): biochemical pActivity 5.62; cellular pActivity 5.62
- SLC9A5 (solute carrier family 9 member A5): biochemical pActivity 6.38; cellular pActivity 6.38
- THPO (thrombopoietin): biochemical pActivity 5.0
- TSHR (thyroid stimulating hormone receptor): biochemical pActivity 4.7
